dipeptide import across plasma membrane
Aspergillus nidulans FGSC A4, Gene Ontology annotations

The directed movement of a dipeptide from outside of a cell, across the plasma membrane and into the cytosol.

Identifier: GO:0140206
Parent terms: is a dipeptide transmembrane transport; is a oligopeptide import across plasma membrane
Aspect: biological process
Evidence codes: IBA biological aspect of ancestor; IEA electronic annotation

Genes annotated directly (4):
- ANIA_03408 (peptide MFS transporter): involved in, IBA; IEA
- ANIA_08915 (putative MFS peptide transporter): involved in, IBA
- ANIA_08903 (putative MFS peptide transporter): involved in, IBA
- ANIA_01073 (putative MFS peptide transporter): involved in, IBA
